Cebpe (CCAAT/enhancer binding protein epsilon) (part 1 of 2)
Mus musculus, TFLink, small- and large-scale evidence

Targets (5596):
Zfp597, Ubr5, Slc37a3, Smim30, Nfkb2, Dmwd, Trmt10c, Nt5c2, Evi2a, Setd3, Hmgb2, Gm14548, Ttll1, Prdx6, Ranbp3, Map3k2, Ctsg, Zfp512, Tmem63b, Troap, Suv39h2, Pnpla2, Rassf5, Rpl14, Iws1,
Med16, Rsbn1, Srsf3, Ccng2, Drc8, Smim26, Airim, Ccdc157, Arpc3, Ufsp2, Gna12, AB124611, Urod, Tmcc3, Dtymk, Mmd, 2210016L21Rik, Abca8b, Prune1, Laptm5, Atg2a, Magee1, Qars1, Josd1, Ubqln4,
Stxbp5, Lemd3, Ms4a3, Ltc4s, Or10aa1, Mesd, H2ac13, Tkt, Hpf1, Zfp821, Dyrk1b, Hsf1, Zc3hav1, Cers2, Wdr74, Sergef, Pebp1, Fam168a, Naa25, Vma22, Bcr, Bap1, Acot1, AA474408, Tmem223,
Mmut, Armc1, Zfp319, Pecr, Gbp2, Xpa, Slc17a9, Kcnk13, Polr1f, Fbxo24, Etv6, Atg7, Nrdc, Selenoi, Birc6, Notch4, Txnl1, Kat7, Trmt9b, Erbin, Pprc1, Parp3, Ccdc80, Kdm5a, Acadsb,
Hes6, S100a8, Slc12a9, Erg28, Rtn4rl2, Hnrnpul1, Mief1, Chchd2, Cstf1, Apex2, Khk, Rgs18, Socs2, Bmf, Lin28a, Rabif, Oas1g, Gm44503, Zfp217, Vps13b, Tbc1d8, Btbd19, Irak3, Plxnb3, Ccnl1,
Zc3h12a, Slc35e1, Zmynd10, Hhex, Lair1, Ndufaf6, AI987944, Slc6a12, Mrpl34, Cx3cr1, Atp2b4, Lpin2, Acaa1a, Cr1l, H2bc3, Ankrd16, Il18rap, Kcnk6, Fbxo25, Tcirg1, Sec11c, Sacs, Olfm5, Dmpk, Bdp1,
Mad2l2, Slc44a1, Lonp1, Rad23a, Cbr4, Kri1, Pik3c3, Akt1s1, Mre11a, Gm28043, Wdr83, Sqor, Xbp1, Clec4n, Tgif2, Dennd6b, Ccdc122, Cpsf2, Gna15, Cd14, Il6ra, Mthfr, Ociad1, Pde4d, Apobec3,
Pnpla1, Nxn, Il4, Rsrp1, Gpsm3, Gm28047, Retreg2, Glrx, Coq4, Chpf2, Fcnb, Sptlc1, Mbnl1, Cnot9, Anapc2, Fam174a, Fbxo33, Washc3, Slc16a6, Ankhd1, Unk, Selplg, Psma7, Ftsj1, Hcls1,
Ppp1r3d, Mrps9, Rnf227, Serpine2, Map4, Smad7, Cfap20, Asap1, Sf3b2, Specc1, Tedc2, Prpf38b, Txnl4b, Il1f9, Nudt9, Septin2, Pigu, Stk38l, Siral2, Gxylt1, Clcn6, Dnajb9, Ikbkg, Enc1, Efcab11,
Btrc, Rnase12, Sap30bp, Zfp958, Chi3l1, Lsg1, Prg3, Tuba1b, Rps18, Snx10, Rdh11, Mybbp1a, Hmgb1, Thumpd3, Tsg101, Siglecg, Tm6sf1, Ptdss2, Wdr62, Nup107, Park7, A530064D06Rik, Lrrc51, Cnst, Mob4,
Lrch4, Aldh8a1, Dctn6, Zfp120, Dhx40, Ak2, Maip1, Snf8, Gtf3c2, Sec63, Rab14, Ppp1r12a, Olfml3, Ngdn, Slc2a3, Cog8, Fam50a, Plekhm3, Sucnr1, Cdkn1b, Furin, Wdr76, Hoga1, Il15ra, Cops8,
Ap1m1, L2hgdh, Cntrl, Elp1, Hax1, Clcn5, Trir, Bid, Atf7ip, Oip5, Lclat1, Ppm1d, Itga1, Vcf2, Def8, Rmc1, Qrich1, Tuba1c, Peli1, Il1rl2, Ube2i, Paxbp1, Nek3, Tmem192, Itih5,
Nab2, G3bp1, Fbh1, Mims1, Dnaaf5, Ang, Cryzl1, Rnf7, Rpa3, Nlrp1a, Fcho2, Ifitm6, Tmem39a, Mns1, Slc25a44, Cept1, Ift80, Mrpl52, Hycc2, Cpne1, H2bc9, Mxd1, Alyref2, Rrbp1, Elof1,
Lekr1, Smpdl3b, Apool, Atg4d, Plekha4, Coq8b, Ykt6, Ier3, Dnal1, Ddx56, Trbv23, Marchf7, Lsr, Zgrf1, Ncbp2, Ttc38, Prdx3, Prcp, Scml4, Ric1, Zcchc8, Oxsm, Mfap1b, Eef1b2, Srd5a3,
Cdkl4, Letm2, Cyb5d2, Fyn, Leprot, Gm26920, Odf2l, Sec16a, D16Ertd472e, Mdc1, Galnt3, Glce, Svil, Utp14a, Ctse, Art3, Or8u8, Pigp, Msh3, Mcts1, Chfr, Pecam1, Eif2b5, Tyw3, Hcfc1r1,
Msgn1, Marf1, Rbak, Trmt13, Kif18a, Tgm1, Lrmda, Grcc10, Socs5, Rpl13a, Ergic1, Selenof, Med6, Hacd4, Lat2, Smc1a, Sec62, Ubr4, Pafah1b2, Ms4a7, Tbrg1, Tnfrsf1a, Plin1, Larp7, Csnk1g2,
Hyal2, Zfp212, Mars2, Slc39a3, Mterf3, Treml6, Mrps35, Zfp341, Tle1, Smg6, Wdr46, Ctsj, Sema4d, Atp13a3, Mpi, Rbm12b2, Acod1, Sec24c, Atf6b, Tiprl, Hspa1b, Slc25a53, H3c2, Fcor, Mlec,
Hnrnpa2b1, Exosc1, Enkd1, Chchd3, Ndufa2, Mief2, Zfp607b, Gemin8, Zfp865, Rps19, Nfx1, Npc1, Dmxl1, Fbxo42, Trim16, Rps6ka1, Cct4, Mrpl54, Eed, Mrpl18, Ep300, Birc2, Tmcc1, Aunip, Vps29,
Mob3c, Ttyh1, Ap2m1, Trem1, Fkbp3, Dr1, Deaf1, Fyttd1, Ccnd2, Filip1l, Cyp2ab1, Tti2, Gar1, Vav3, Oaz2, Csnk2b, Atp1b1, Scrn1, Plg, Mea1, Msrb1, Ier2, Vgll4, Myo7a, Flt3l,
Cse1l, Eif3k, A730061H03Rik, Tmed9, Gm20708, Ro60, Maf, Fdxacb1, Eif2d, Utp14b, Bcl11a, Cct6b, Clp1, Tfpt, Tpd52l2, Pnn, Irak2, Spata1, Adgre5, Adnp, Cep128, Csta3, H6pd, Arl16, Dgkg,
Tmtc4, Timm13, Phf19, Clcn2, Saa3, Timm9, Zfp788, Tia1, Pwwp2a, Ndufv1, Tcta, Gpr35, Zfp696, Tmem135, Sacm1l, Parvg, Fancb, Cyp39a1, Elk1, Ddx54, Gpnmb, Ly6g, Zrsr2-ps1, Gbp5, Klhl20,
Etv3, Cops3, Abitram, Whamm, Sra1, Rabgef1, Vars1, Syne3, Dhx16, Pate11, Phf12, Ube2e3, Creg1, Supt20, Zfp950, Ccdc174, Trub2, Lyrm7, Tmem201, Or5p66, Phb1, Utp4, Skic8, Irgq, Cenpl,
Exosc7, H2-K1, Fkrp, Dnajc21, Hibch, Il1b, Fbxw11, Gfra4, Slirp, Cryz, Ifi35, Gtf2e2, Rgs19, Dohh, Rnf11, Brd3, Usp46, Ptbp1, Usp1, Isg20, Tesk2, Zfp408, Prr14, Ptpn6, Cmklr1,
Spag7, Pgap2, Plin2, Pjvk, Mul1, Tmem11, Tsnaxip1, Riok2, Zfp36l2, Agl, Entrep3, Gorasp1, Ppox, 2610318N02Rik, Agbl3, Odad1, Fgl2, Meaf6, Vps53, Rfc2, Rcan1, Zdhhc16, Msl1, Hinfp, Pcx,
Styk1, Rassf1, Sh2b3, Gpat3, Cstdc5, Polr2k, Best1, Ebp, Kat6b, Samhd1, Tmem116, Scarb2, Pdcd4, 1810010H24Rik, Apeh, Tctn1, Nherf1, Thap2, Mrpl55, Nkapl, Arrb1, Hsd17b11, Ltbr, Ccdc180, Ddx59,
Nrbp1, Scnm1, Cdipt, D8Ertd738e, Myl4, Chd6, Zfp764, Mif4gd, Zfp639, Ino80e, Myo1f, Ifngr1, Gm20458, Cd33, Lbp, Zmat1, Dda1, Gpank1, Utp6, Gne, Zfp688, Bst1, Adpgk, Ipmk, Pbx2,
2610008E11Rik, Msh6, Cdca5, Cybc1, Tmem167b, Golgb1, Stab1, Cd320, Itgb5, Zfp729a, Tpst2, Pik3r4, Lrif1, Itpa, Pag1, Tet3, Kdm1b, Synj1, Aldh2, Ccr1, Tcf25, Ccdc9, Cfap54, Tecpr1, Plekhg5,
Copb2, Spty2d1, Gck, Cdc42se1, Ncbp2as2, Slc20a2, Rogdi, Smim8, Cep350, Hnrnpdl, Ift25, Ccdc62, Polr1c, Cass4, Dhodh, Cdc16, Asnsd1, Gpbp1, Trim12c, Cast, Col1a1, Prpf38a, Odf2, Mdp1, Tfeb,
Pcbp1, Ascc1, Uchl5, Mnt, Nrde2, Tfpi2, Cep57l1, Cetn2, Opa3, 6430548M08Rik, Zfp7, Pias4, H2ac21, Zfp940, Herc4, Rundc1, Zeb1, Zfp414, Gatc, Elob, H2ac11, Nek11, Nol12, Ap1s3, Abcb9,
Yy2, Mob3a, Zfp1003, Mllt11, Atxn7l2, Acvr2b, Myo15b, Isca2, Rufy2, Trmt10b, Blvrb, Crebzf, Abhd17c, Trib1, Denr, Ints7, Birc3, Kmt5c, Tet2, Bsdc1, Cib1, Snrnp70, Ghitm, Sh3bp5, Atp13a4,
Rbis, Dio2, Zdhhc3, Exd1, Tab3, Haghl, Gnb2, Brms1l, Lypla2, Nat2, Sncaip, Rabgap1l, Septin4, Atxn10, Strada, Jagn1, Rpl27a, Shoc2, Mrps18b, Mettl23, Slc16a3, Armc6, Bysl, Nfkbil1, Ppp2r5d,
Arhgef1, Mid1ip1, H4c1, Exoc2, Ciao1, Mrps23, Bbs1, Plekhm1, Trim32, Atp6v0d1, Eif3j1, Snx12, Usp6nl, Tmco4, B4galt4, Gm10699, Rps27, Arfgef2, Gpatch2l, Cpeb3, Diaph3, Pi16, Fanca, Mecp2, Cd2bp2,
Slc7a11, Aldh18a1, Mfng, Rpl26, Tfe3, Dhdh, Blcap, 4930438A08Rik, Kctd20, Caap1, Myo5a, Impdh2, Gm9949, Trmt1, Zswim9, Ndrg3, Acp2, Cog2, Mrps30, Gabarapl1, Mif, Fam53c, Scfd1, Spcs2, Uvssa,
Smim10l1, Ercc3, Mapkap1, Hbp1, Utp18, Mefv, Zkscan8, Rrm2, Ubfd1, Litaf, Tnfaip3, Gsta3, Camta2, Eif5a, Rnf31, Cers6, Kdm6b, Slc12a6, Slc30a9, Spsb1, Dhx33, Tnf, Zfp446, Tacc2, Taf7,
Pik3ca, Rps13, S1pr2, Tbc1d8b, Ldb1, Hepacam2, Cradd, Nop14, Alg8, Slc25a27, Sp1, Mideas, Yju2, Klhl12, Psmc4, Pi4k2a, Pxk, Uba7, Pip5k1c, Rpusd2, Pate2, Wdr11, Lyn, Mycbp, Ppcdc,
Ids, Zc3h14, Nae1, Arhgap11a, Psmc3, Ccdc17, Polr1e, Foxp2, Timm8b, H2bc4, Myc, Fbp2, Baz1a, Ak5, Pfas, Gapdhs, Gsk3a, Asl, Nras, Cpt1a, Mtf1, Stn1, Ice1, Eif2s3x, Maoa,
Khdc4, Smc4, Ms4a4d, Bcl2, Sfxn2, Gpx1, Hcfc1, Kdm2b, Snrk, Llph, Irf2bp1, Ifi27, Psmb3, Tmem169, Morc2a, Ddx42, Pygl, Cmtr1, Arpc5, Fubp1, Mgst1, Nufip2, Clba1, Ampd2, Ddx47,
Zfp704, Ccp110, Calm2, C8g, Setd1a, Rpia, Baiap2, B3galt6, Zfp687, Top1, G3bp2, Gtf3a, Depdc1b, Tnfrsf26, Kyat1, Tbc1d24, Frmd8, Cage1, Cdin1, Frat1, Strip1, Mcm3, Nfkbid, Relch, Lrrc41,
Nek9, Usp48, Ilrun, Ints6, Plekhh3, Yme1l1, Trmt1l, Atg13, Zfp35, Adhfe1, Rbm5, Aff2, Uggt2, Haus6, Pitpnm1, Tal1, Asic4, Rpl3, Thoc6, Tubgcp6, Bop1, Ushbp1, 1700010I14Rik, Rnf4, St3gal2,
S100pbp, Eny2, Arl14ep, Pafah2, Clk4, Umad1, Atxn2l, Pld1, Incenp, Helz2, Ivd, Mdn1, Akap7, Fbxl19, Hpd, Armcx5, Pxylp1, Cwc22, Camsap1, Traf6, Siglece, Kazald1, Ndufaf4, Mok, Tmem140,
Ptcd1, Vps28, Il12a, Xpnpep2, Vti1b, Naxd, Foxj3, Tmem71, Asb6, Ube2t, Ogfrl1, Sirpb1c, Ccdc15, Rnf38, Cdc45, Lin37, Sesn2, Cdc34, Skic2, Lims1, Intu, Wipi2, Cish, Zhx2, Erlec1,
Nrg4, Cyb5r4, Ribc1, Galc, Slc26a9, Tcp1, Pip5k1b, Sltm, Dpm1, Preb, Larp1, Mbp, Ftl1, Fbxo44, Efcab12, Depdc5, Steap1, Lgals8, Inpp1, Pkd2l2, Sema4b, Extl2, Grk4, Slc30a6, Ccdc18,
Rab22a, Igsf6, Nol3, Hk2, Catsper2, Nedd4l, Serpinf1, Inhca, Rrp36, Mical1, Mon1a, Plb1, Cry2, Srf, P4hb, Parn, Ap1s1, Elp4, Tgs1, Rbm10, Agap1, Rbpms2, Gm8439, Eftud2, Hexim2,
Abhd10, Chic2, Zfp101, Ccnl2, Trim26, Calr3, Cox7c, Kbtbd8, Camkk2, Axdnd1, Dynlt5, Rufy1, Ubxn8, Sar1b, Ubl5, Fv1, Hdgf, Calm3, Myo3b, Fzd4, Tmem129, Gk, Rab15, Eml4, Gins1,
S100a9, Dnajc5b, Mpst, Arrb2, Thumpd1, Ighmbp2, Dpp3, Sh3yl1, Ncoa2, Angptl8, Vamp1, Fadd, Dmac1, Aurka, Atp6v0c, Cdk12, Lyrm1, Abcb8, Gadd45g, Pilrb2, Rfx1, Mctp2, Wdr26, Map2, Tbc1d22a,
Mettl26, Rbm17, Ddit3, Gm10392, Ankrd40, Zfp513, Gm20449, Galk1, Fam229b, Sfpq, Phykpl, Cebpz, Pqbp1, Chrnd, Adamts5, Zpld2, Nlrx1, Ift172, Pdhb, Ifitm7, Dnali1, Hemk1, Herpud1, Shld1, Pigf,
Pole4, Setx, Gpr19, Mcrip1, Gch1, Rce1, Prpf19, Smtn, Rexo1, Egr1, Siva1, Slc29a1, Ralbp1, Slc1a4, Arih2, Zscan2, Sned1, Armc10, Ehd1, Ralgapb, Tada3, Arhgap26, Os9, Gm28044, Pank2,
Prkag2, Nsun6, Il23a, Recql5, Vrk1, Chtf8, Nemp1, Ciao3, Smim14, Slc30a1, Med11, Mgat1, Ube2e1, Dusp16, Psme2, Chek1, Sh3bgrl3, Ndufb5, Coa4, Rpp38, Fen1, Neil1, Orc2, Wdr55, Cox8a,
Pcgf1, Cdnf, Prpf6, Naglu, Dlx1, Dusp11, Gprasp1, Gars1, Dnajb4, Plcb2, H2bc7, Mat2b, Aurkb, Etfbkmt, Nlk, Atp5pf, Zfp566, Aste1, Mmadhc, Acsbg2, Dusp6, Wdfy3, Ctps2, Cacna1a, Coxfa4,
Ostc, Gm20696, Gstt1, Wac, Zfp26, Yipf3, Srsf11, Prkrip1, Ostm1, Slc18a1, Rpl9, Usp39, Nacc1, Cpsf4, Pigo, Txndc15, Zfp512b, Ormdl2, Tmem156, Clspn, Septin8, Sh3bp5l, Zrsr2, Mpc2, Psmd4,
Srek1ip1, Dnajc5, Mtfp1, Cwf19l2, Tmem216, Phf21a, Tcf4, Pdp1, Bnip3l, Ctdsp1, Chd7, Thap12, Med7, Sh3glb1, Echs1, Zc3h10, Nip7, Cdk5rap2, Gtf2h5, Itgb3bp, Knstrn, Rpl37, Apc, Acbd4, Gsk3b,
Swap70, Ndufb4, Ccm2, Slc28a2, Aip, Raet1e, Sftpb, Mob1a, Dock3, Miip, Mroh1, Cxxc1, Gtf2a2, St3gal5, Rarg, 9130230L23Rik, Ppp1r10, Prrc2c, Eps15l1, Rapgef6, Fbxo10, Cpne3, Odad3, Cbr3, Otud6b,
Tgfbrap1, Dhrs11, Ipo11, Bahd1, Csgalnact2, Pex16, H2ac7, Dennd11, Smg8, Hp, Znrd2, Nusap1, Tmed4, Ssrp1, Ssmem1, Clpx, C5ar2, Or4b1b, Qpctl, Cyb5r1, Emb, Gm42791, Tssk6, Bpgm, Insig1,
Hmga1, Sidt2, Dalrd3, Arfip1, Mki67, Cct2, Klhdc9, Ubxn4, Zfp672, Ebi3, Coq6, Sh2d5, Armc7, Tnfrsf23, Nit1, Uqcc4, Abce1, Uap1, Zmym2, Hip1r, Gramd1b, Lsm1, Ik, D3Ertd751e, Gm37240,
Fcho1, Cflar, Grk3, Gm28557, Arfgap1, Rpl7l1, Nup54, Yars2, Tmed10, Trem2, Acox2, Atp5pb, Ncoa5, Mrpl49, Slc33a1, Mkks, Med4, Cep164, Csf2ra, Rnase2b, Pigz, Smim11, Nars1, Tsga10, Mrpl24,
Ect2, Magoh, Ambra1, Acsbg3, Zfp384, P2ry2, Ptger2, Rsbn1l, Srrd, Batf3, Xrra1, Klhl15, Emc3, Baiap3, Hsd17b13, Kat2b, Safb2, Fcer2a, Selenbp1, Oaz1, Fam98a, Mlycd, Lmf1, Irf9, Vhl,
Prelid3b, Mars1, Ccdc97, Mbnl2, Map3k5, Fbxo32, Arl15, Tcp11, Vps4b, Setd1b, Rps11, Ccr10, Copg1, Samm50, Adam9, Tmem59, Aqr, Zfp706, Niban3, Ptges3, Cd3d, Cic, Naprt, Ifngr2, Armh1,
Entpd1, Kdm4a, Fpr2, Ap4b1, Sarnp, Filip1, Pxn, Polg, Heg1, Rab11b, Dbn1, Dcaf11, Lta4h, Wdfy2, Bag6, Acsl1, Ahcyl1, Fuom, Serf2, Gm14401, Lcor, Dlg1, Tas2r113, Clk1, Hpdl,
Slc35b1, Pspc1, Rnf41, Slc43a2, Gemin5, Setd2, Trim30b, Coq10b, Usp21, Adamts6, Gas7, Slc39a11, Psmb6, Mrpl42, C1d, Eloa, Trappc6b, Trim34a, Uba52, Snip1, E2f2, Ubr1, Dclre1c, Fbxo30, Dok1,
Ube2s, Slc35a4, Slc22a15, Cipc, Ergic2, Gca, Tspoap1, Rnf19b, Rab7b, Zfp219, Pik3c2a, Sgo1, Vasp, 4931422A03Rik, Ahsa1, Synj2bp, Pik3r2, Hmbs, Mtln, Parp16, Samd12, Hnrnpd, Lats2, Muc1, Gripap1,
Ttc9c, Gemin6, Mcee, Dazap1, St6galnac6, Pde4b, Cebpe, Pot1a, Rrp1, Ggnbp2, Fzd7, Ccdc86, Mid1, Spint2, Tyrobp, Cables2, Sh2b2, Cldnd1, Rgs3, Ubald2, Capns1, H3c1, Apoc2, Tfdp1, Tapbp,
Tmigd3, Ube2m, Men1, Ccnc, Ppp1r13l, Phyh, Irs2, Slx1b, Snupn, Spns1, Tbcc, Arhgef2, Large2, Nr2c2, Nfil3, Arpc5l, Twnk, Slf2, Rpn1, Syf2, Rbm39, Smad3, Slc72a1, Bet1, Jmjd6,
Pgls, Heyl, Polr3f, Cmip, Capn10, Atp6v0e, Nfia, Med21, Prr3, Bhlhe40, Peds1, Irag2, Rab27a, Plppr3, Anapc10, Trappc8, Nedd8, Cdk6, Lilra6, Bcl7b, Tpcn1, Clec4a2, Rnf8, Ccdc63, Zfp146,
Cyp4v3, Fyb1, Maco1, Exosc5, Dach1, Lrrc40, Qdpr, Ube4a, Fhip1b, Sell, Sgip1, Trim30d, Zup1, AU040320, Uso1, Phospho2, Hr, Lztfl1, Zbtb3, Plekho2, Cntnap1, Zfp868, Flcn, Adgrg4, Clybl,
Ndufs7, Rnft2, Hrh1, Gys1, Sft2d2, Flad1, Prdx1, Taok3, Mynn, Etf1, Cdk11b, Fhod1, H2ac12, Nudt18, Mtor, Nrf1, Ccdc85b, Pik3cg, Safb, Cd244a, Dtx4, Ly6c2, Zfp68, Mrps7, Tatdn2,
Topors, Sp3, Arl3, Cnpy2, Ilf3, Amd1, Slc35b3, Mrpl11, Rab5b, Nufip1, Tnfsf14, Fem1b, Nabp1, Zfp867, Fam13a, Ca9, Dapp1, Zbtb21, Actr3, Prkn, Cerkl, Rplp1, Ttc1, Garnl3, Ubash3a,
Ctu2, Fam76a, Snx27, Taf13, Lgals9, Hk3, Sirpa, Ccnd3, Dis3l, Drap1, Ticrr, Aamp, Hint3, Slbp, Pycr1, Blm, Trim35, Ptgr2, Lrrc45, Atf6, Zfp740, Usp2, Glcci1, Ptbp2, Crocc,
Opa1, Them4, Coq2, Trabd, Ormdl3, Bri3, Gyg1, Mtmr12, Commd7, Ttc24, Wdfy1, Tmem208, Khnyn, Hdac1, Atp5po, Esyt1, Zfp644, Arf4, Zfp708, Stk26, Itgal, Tnni2, Ncf1, Lgalsl, Amacr,
Ints5, Nsun5, Wasf1, Cxcr2, Tmem256, Mkrn1, Gemin2, Aacs, Atp6v1g2, Rdh10, Heatr5a, Ttc7, Mbtps1, 2210418O10Rik, Xrcc3, Commd6, Slc33a2, Nlrp12, Spink10, Tmem273, B230217C12Rik, Hgf, Creld2, Oga, Gstp1,
Pkmyt1, Pfkp, Gmfb, Tcp11l1, Dnmt3a, Prdx5, Rb1, Rab1b, Maskbp3, Asb1, Eif1, Hltf, Ptrhd1, Ubxn6, Clec4b2, Rfxank, Rad51c, Cenpa, Cep97, Fstl3, Ptpn18, Cbx5, Shc1, Chdh, Frg1,
Cln3, Fbxw5, Atrx, Homer1, Rpf2, Zcchc7, Laptm4a, Wee1, Klf2, Srl, Atg2b, Trp53rkb, Fbxo9, Dctn4, Ptk7, Mks1, Gcc1, Plpp6, Lztr1, Mrpl43, Zfp455, Crlf2, Il16, Orm2, Lins1,
Idh3b, Slc26a6, Ppp1cc, Dock2, Gid8, Cdk16, Smarca5, Nadk, Diablo, Wdr3, Tube1, Nmrk1, Lsm14b, Mettl18, Zfand2a, Npat, Nol6, Ofcc1, Swi5, Ndufa9, Pbld1, Bank1, Chst12, Dennd4a, Rab3b,
Canx, Snrpa, St6galnac3, Man2c1, Aatf, Ccnf, Rell2, Alg14, Ctnnbl1, Cmya5, Mybl2, Oit3, Itgam, Dkc1, Btbd1, Tlr7, Ube2d2a, Abcb10, Xrcc5, Brap, Paqr7, Abtb1, Rac2, Mrpl46, Ddx10,
Fbxo48, Abca13, Hif1an, Fmnl1, Scyl1, Chrm3, Ikbke, Psph, Prkci, Ttc39d, Klhl9, Polk, Tmem230, Eme1, Marchf1, Pilra, Ppp1ca, Pgrmc2, Cdip1, Arhgef7, Gtf2ird2, Wipi1, B4galnt1, Tmem131l, Arfrp1,
Zwint, Nup214, Epn1, Zfp81, Tollip, Arl5b, Ryr1, Srgn, Alox5ap, Ccsap, Acox1, Ap2a1, Actn2, Ddb2, Papln, Ppat, Dzip3, Awat1, Sptssa, Ddx24, Dgkz, Ss18l2, Cdk20, Cmc4, Wdr45,
Mapk14, Pfn1, Dennd2d, Smc6, Ubap1, Jmjd7, Trit1, Spag6, C2cd3, Slc20a1, Gfod1, Mitf, Pard6a, Mtmr9, Mtch1, Prpf3, Hspa5, Rad51, Ttyh3, Gpt2, Lpcat2, Ripk1, Gtpbp1, Socs3, Zkscan6,
Cptp, Cep120, Zbtb48, Plxnc1, Nnt, Tars1, Nolc1, Prodh, Spout1, Bptf, Rab11fip3, Parp8, Rabgap1, Fkbpl, Siah1b, Zbed6, Bacc1, Rida, Tox4, Jdp2, Rps2, Maff, Slc25a16, Atp6v1c1, Pip5k1a,
Cinp, Igfbp6, Nemp2, Spop, Wdr37, Slc30a3, Dzank1, Ndc80, Mrtfb, Primpol, Terf2, Tnfrsf10b, Nt5c3, Slc27a4, Psmd7, Ppm1k, Brwd3, Cdk19, Cep95, Gcdh, Cops7b, Esyt2, Dolk, Lrp6, Cd44,
Il10rb, Ift74, Tlr8, Rpf1, Bag4, Tlr13, Cd300lf, Ttc39a, Ankrd37, Vrk3, Hsh2d, Mrpl40, Aars1, Arhgdib, Raver1, Nsdhl, Gpalpp1, Ankzf1, Hal, Lcn2, Zng1, D430019H16Rik, Serinc1, Ly6g5b, Lcmt2,
Nbr1, Gcnt2, Atp6ap2, B3gnt5, Tmsb10, Nsd3, Eaf1, Ganab, Cdyl2, Ints10, Xpo1, Atxn2, Tmem160, Cenpx, Gab3, Misfa, Plekha1, Gdf9, Ube2w, Grhpr, Larp4b, Nub1, Fxn, Pepf, Atp5mk,
Mrpl13, Ocm, Aebp2, Vipas39, Otulin, Cbx8, Ank2, Rab5c, Atp13a1, Cep57, Zfp428, Itpr3, Prss36, Dclre1b, Ggta1, Snx15, 4930523C07Rik, Nudt13, Bod1, Rad54b, Maf1, Prkcsh, Huwe1, Pabpc1l, Rpl5,
Rpl18, Sugct, Tor1b, Lasp1, Fip1l1, Tpd52, Tbc1d31, Wdr75, Trav4-4-dv10, C1qtnf1, Pak4, Gm10642, Stag3, Kif5b, Nle1, Btbd7, Hsp90b1, Senp2, Tuba1a, Cstf3, Lamtor3, Rbm47, Krtap20-21, Sash3, Trip4,
Iqgap2, Lig3, Ccdc107, Folr1, Atp4a, Chd2, Nme6, Agps, Atg12, Nsrp1, Neil3, Apba3, Epm2aip1, Cfap61, Smpd1, Use1, Clasrp, Nup205, Zfp524, Ubap2, Bag1, Slc25a45, Tanc1, Ift57, Gimap9,
Akap8, Pip4k2c, Wdr19, Tvp23b, Top3b, Rps6ka5, Klf13, Ggact, Diaph2, Zc3h15, Lsm5, Cep112, Zfp574, Gtf2a1, Pmf1, Clhc1, Atp5f1d, Ptpa, Slc45a4, Hgs, Dusp23, Usp37, Mapt, Gramd2a, Hsp90aa1,
Csf3, Serpinb10, Tm9sf4, Atxn1, Nkrf, Anxa5, Bod1l, Mrpl9, Kcnj2, Taf6l, Atp6v1h, Ewsr1, Zfp830, Wdr90, Usp8, Uxt, Plppr2, Usp53, Lpcat3, Cdk13, Fam167a, Foxg1, Frat2, Rsrc2, Tacc3,
Fbxl12, Clpb, Prf1, Polr1b, Eya3, 1810062G17Rik, Slc38a10, Hsd17b14, Rcan3, Tsc2, Wbp4, Milr1, Lemd2, Zfp58, Nelfe, Lrrc57, Klf5, Dennd4b, Bst2, Zfp157, Retsat, Zdhhc9, Etaa1, Ppm1b, Slc75a1,
Tpk1, Pimreg, Nudt21, Ndufab1, Mrpl21, Mplkip, Ptpre, Wdr25, Smu1, Tzmp1, Kbtbd6, Zfp189, Izumo4, Zzef1, Ssr4, Fancd2, Tjp3, Rbsn, Acad11, Uggt1, Tbk1, Derpc, Wdr41, Glipr1, Psmb9,
Carf, Nlrc4, Polr1d, Klhdc3, Mitd1, Lrrc42, Gmfg, Xab2, Gpr55, Ddx21, Slc39a10, Cops9, Gm20422, Bivm, Aph1b, Snx17, Arid1b, Ear2, Cyren, Cdc42ep4, Tomm34, Psen1, Tecpr2, Ppp6r3, Rpl6,
Hdac4, Med17, Haus8, Fkbp15, Ift20, Eif2b1, Hemgn, Dlgap5, Heca, Cndp2, Ndel1, Phf8, Dusp10, Ikzf3, H2ac22, Pex12, Anapc15, Clec12a, Trappc1, Aimp2, Abr, Celf2, Tmem35b, Lin52, Zmynd8,
Myo9a, Ptpn23, Stag1, Mindy1, Gpam, Eef2k, Il12b, F12, Dcaf12, Ap1g1, Plscr1, Nop16, Zfp84, Tbc1d1, Ahctf1, Dock11, Hnrnph3, Gon4l, Rap1a, Nudt16, Mpv17l2, Per1, Stx18, H2-DMb2, Trub1,
Bms1, Rab35, Ctc1, Fktn, Cldn23, Cd200r4, Shmt1, Sh3bp2, Slc43a3, Prpsap2, Lrrk2, Tubb5, Srrm1, Dagla, Hsd11b1, Ccdc28a, Mthfsd, H3-3a, Snai1, Rif1, Eif1ad, Dcun1d1, Map9, Gnai2, Zdhhc20,
Tspan31, Ppp6r1, Kctd10, Tbc1d15, Bbc3, Nucks1, Tnpo1, Tmub2, Rcn1, Adgre1, Nmt1, Mrps17, Baz1b, Slc31a2, Kifbp, Tmem154, Zfp759, Ccdc40, Fancl, Ip6k2, Cdc40, Lonrf3, Nfam1, Picalm, Spred3,
Slfn3, Bcl2a1b, Rffl, Fbxo34, Mms22l, Tpt1, Acaa2, Hnrnpl, Igsf9, Dera, Mgat2, Btla, Mbd3, Ssbp1, Tipin, Arf6, Mcf2l, Pdss1, Ncaph2, Dhrs3, Rdx, Napepld, Rlf, Chit1, Creb3l2,
Dsn1, Pgghg, Etv5, Zfp809, Eif2s2, Pdgfra, Nars2, Sppl2a, Arhgap9, Tex2, Cnot6l, Rpp21, Cstdc4, Arpin, Zbtb25, Hbs1l, Mex3b, Ebag9, Bloc1s6, Smpd5, Vkorc1, Cmah, Thoc1, Zfp953, Atxn3,
F10, Pglyrp1, Traf2, Fam216a, Xrcc6, Ccno, Eif4a2, Exoc3, Eif4g3, Gm5475, Fbxl9, Rtkn, Mtmr14, Celf6, Grhl2, Ugt1a6a, Map3k4, Wdr70, Isy1, Rdh5, Tifab, Disp1, Matk, Synpo, Siglec1,
Ogfod1, BC024978, Katnb1, Unc45a, Yaf2, Cul2, Brat1, Degs1, Urm1, Prkdc, Emp3, Znfx1, Rpl39, Tsnax, Slc25a26, Nlgn2, Supv3l1, Wapl, Brd9, Myl12a, Otub1, Metrn, Ist1, Parp6, Rpl7,
Knl1, Focad, Ubn1, Gse1, Med24, Meig1, Nagk, Lyar, Acvr1b, Zfp777, Rbpms, Mroh8, Inpp5a, Rbmx, Stk32c, Ivns1abp, Kctd9, Hspa9, Slc28a3, Brd10, Mmp19, Pcsk4, Exo1, Cebpa, Ankrd17,
Cgas, Camkmt, Gdap1, Stx17, Ttc21b, Abcc3, Fcgr4, Tmem80, Relb, Cbx7, Golga5, Wrnip1, Enah, Tmem106b, Isg20l2, Frs3, Mxd4, Fbxw8, Ier5, Rps6kb1, Ddx19b, Plrg1, Zcrb1, Gm7008, Cars1,
Taf1, Haus2, Prss16, Pdk2, Ino80c, Ndufs1, Dcun1d3, Wdr44, Mettl15, Adam32, Cimip3, Ndufb6, Kdm6a, Cmtm6, Ddias, 4930535I16Rik, Laptm4b, Zfp174, Flt1, Rad23b, Atg9a, Myg1, Ube2z, Slc39a13, Psmc5,
Gm9936, Gpr155, Pus7, Flacc1, Josd2, Glt28d2, Uqcr11, Ccdc88c, Vkorc1l1, Fkbp7, Liph, Ddx55, Gpkow, Pdss2, Exosc2, Slc8b1, Lipn, Adk, Map3k7, Tns1, Zfp961, H2ac23, Rraga, Rapgef2, Lzts1,
Zfp526, Cdc25b, Mpz, Cnot12, Pold4, Dync2h1, Ocel1, Edrf1, Gm29609, Liat1, Abcc5, Lamtor2, Pex14, Osgepl1, Ipcef1, Tmem50b, Nfkbiz, E4f1, Orc4, Rin2, Trpm2, Ftsj3, Tfcp2, Gorasp2, Paqr5,
Rab2b, Lrp4, Cep170, Bard1, Zhx3, Asb11, Emc10, Gm17606, Itpripl1, Slc39a9, Clptm1, Ppt1, Tbc1d9b, Snx16, Zcchc2, Atf4, Dbp, Dvl2, Wdr5, Hcst, Brix1, Gusb, Loxl3, Elmod2, Mbtd1,
Qki, Usp19, Sgms1, Gdap2, Rpl22l1, Nr4a2, Cnot11, Surf1, Lsm6, Rrp9, Zyx, Ddost, Smim19, Tmem170, Snx1, Sesn1, Dus1l, Zfp493, Wdr1, Septin11, Mex3c, Garin5a, Scap, Gba2, Bbof1,
Pcnx3, Nadsyn1, Lnpep, Camp, Wdr89, Med25, Bltp1, Alg11, Pus10, Sh3gl1, Pcna, Fbxo3, Parp11, Tpmt, Rab43, Traj56, Timm8a1, Mctp1, Susd1, Naa30, Cxcl15, Telo2, Aco2, Efnb1, Tfip11,
Lsm3, Gpsm1, Taf9, Cdyl, Trf, Gm17268, BC029722, Nck1, Lin7c, Sart3, Vps11, Abt1, Grk6, Pcnx4, Ifit2, Vnn3, Smim12, Trafd1, Ncoa4, Ifitm2, Pcdhgb6, Itga4, Chrm1, Cd300c2, Add3,
Eif2b4, Psat1, Fpr3, Hsd17b8, Srebf2, Ikbip, Slc2a9, Plekha2, Klhl42, Ndufs5, Armc8, Slc10a3, Cfl1, Tbrg4, Snx14, Emc4, Asb8, Kif2c, Pms2, Zfp810, Tshz1, Msl3, Add1, Dhrs7b, Cct7,
Tmem170b, Slc35b4, Poc1b, Ppp3ca, U2af1, Abhd2, Polr1g, Amz1, Stx4a, Efcab9, Cfb, Plekhg2, Cd3g, Dynlrb2, Daam1, Cherp, Adck1, Evi5l, Adam3, Adar, Fbxo46, Triap1, Gnl1, Sugp2, Sdad1,
Gbf1, Dyrk3, Nsun4, Zfp963, Arf2, Get3, Txndc5, Acin1, Elmo2, Myl6b, Vegfa, Rnf141, Prcc, Mrc1, Acyp1, Rin3, Cd300a, Lmf2, Bzw2, Nucleolin, Pnpla7, Nrg1, Atad5, Cdc14b, 9430015G10Rik,
Paxx, Atmin, Cox19, Ccndbp1, Syt11, Fndc3b, Rps6ka4, Psma5, Aicda, Zswim4, Nhsl2, Uqcrq, Cd200r1l, Tax1bp1, Fmnl3, Mogs, Habp4, Stag2, Kpna1, Mtf2, Ak6, Usp25, Scaf8, Ash2l, Akr1b1,
Srsf1, Mapre2, Cks2, Gpr180, Acbd3, Dnaaf1, Rchy1, Pla2g4b, Hmgcl, Bloc1s5, Cxcl2, Tmsb4x, Rcc2, Jmjd1c, Nabp2, Herc6, Gm8113, Nsmce4a, Gm43552, Srebf1, Kifc1, Slc25a19, Tssc4, Flvcr2, Rpl24,
Necap1, Nos1, Adam22, Trim41, Tmem268, Lsm4, Cfap119, Elmo1, Tmod3, Yipf5, Eif2b2, Btbd2, Trrap, Mtm1, M6pr, Cfap58, Aplnr, Get4, Polr2g, Zfp91, Lgr4, Bnip3, Eepd1, Phf10, Zfp874a,
Fam110a, Bcas3, Micu1, Pitpnm3, Slc39a14, Atm, Zfp128, Rassf3, Dcaf10, Nipsnap2, Klra17, Ppp2r1a, Pex11g, 4930595D18Rik, Zkscan17, Gm29094, Nr1h2, Tmem218, Glb1l, Mcub, Cd177, Tor1aip2, Pnkd, Lcmt1, Ckap2l,
Pkn3, Micos13, Cebpg, Pnpla8, Edem2, Tbl1xr1, Wdr12, Nfs1, Agtrap, Dusp12, Tbc1d4, Ttll5, Clcf1, Pex11a, Zfp628, Gins4, A530084C06Rik, Steap4, Hyls1, Trim72, Ptgs2, Hemk2, Ttll13, Tmem259, Abhd5
